inositol-1,3,4,5,6-pentakisphosphate 2-kinase activity
Dictyostelium discoideum, Gene Ontology annotations

Catalysis of the reaction: 1D-myo-inositol 1,3,4,5,6-pentakisphosphate + ATP = 1D-myo-inositol hexakisphosphate + ADP + H+.

Identifier: GO:0035299
Synonyms: inositol pentakisphosphate 2-kinase activity
Parent terms: is a inositol pentakisphosphate kinase activity
Aspect: molecular function
Evidence codes: IBA biological aspect of ancestor; IEA electronic annotation

Genes annotated directly (1):
- DDB_G0288351 (hypothetical protein): enables, IEA; IBA
